# NCI-H2198

Organism: Homo sapiens
Source: Harmonizome dataset Klijn et al., Nat. Biotechnol., 2015 Cell Line Gene Expression Profiles
Set type: cell line
Association: gene-cell line associations by differential expression of gene across cell lines
Measurement: gene expression by RNA-seq

disease: carcinoma; small cell lung cancer (lung primary) (Cell Line Ontology, CLO_0008064)

High expression (1220):
TSPAN12, RTBDN, PGF, C1QTNF3-AMACR, AMACR, TECTA, PROS1, SCN1B, LOC100506518, CDON, ZDHHC23, CTSF, KANSL1-AS1, SEC22A, CLSTN1, RSRC1, MARCHF2, IFT80, PODXL2, SLC12A7, PFKFB2, EXTL3, APP, MATN2, FAM131A,
MAP3K2, TNIK, CEP97, RHOBTB3, CD99L2, DOCK3, MSANTD4, ATP2C1, SC5D, CDH26, NNT, MMP24, SLC12A5, NEURL1B, NUDT16, RDX, WDR53, LOC171391, GALNT18, LPIN2, TMEM145, ZBTB20, SPATA20, GPR137C, TBCCD1,
GFM1, CCDC14, LOC338667, SCG2, DHDDS, NAV2, TLCD5, REPIN1, RNASEH2A, ANAPC13, GCNT1, ANKIB1, ZDHHC21, PRKAR1A, SZT2, ACAP2, MPPE1, MAN1C1, EXPH5, TTC39B, ROM1, FBXW2, ABHD3, DHRS7, CEP63,
SUSD6, GSK3B, EPOR, ARL6IP1, PER3, GK5, DNASE2, ICA1L, PPM1L, CDKN2C, SENP5, OSBPL9, COBLL1, SLC35A5, PSD3, GAA, PIGX, SHB, ACYP1, SPIRE1, SELENON, TLE5, TMEM8B, CASD1, KTN1-AS1,
TCP11L1, LSG1, SESTD1, RRAGB, AKT2, TMEM44, BRD10, VPS8, GBA2, PAXBP1-AS1, MLLT1, KYAT1, ICMT, NFIB, ARFGAP3, IFT122, COMMD2, FAM167A, LOC100506634, AMH, MYO7A, LMLN, C4B_2, HLTF, PSIP1,
PGM2L1, TBCEL, NFYB, C4B, SPARCL1, PARP9, ASTE1, SNX19, CNPY4, PTPDC1, MBD4, C4A, GALNT10, RANBP6, MAP3K13, ARMC8, MCM2, TM7SF3, GDE1, TEAD1, KLHL24, SMC4, RYK, MEGF8, UBXN2B,
SH2B1, LPP, TRPC1, LOC100507501, PCLO, CENATAC, TMUB2, LDB3, THAP8, ACO2, WDR1, KATNAL2, RAD1, LRRC58, RASD1, ARL6IP6, ARHGEF12, RAD23A, MBNL1-AS1, FRAS1, TSN, FAM234A, KRIT1, MLF1, RUBCN,
LIN7B, SERGEF, STAU2, SCAI, ABHD12, ACAD9, ATP13A3, TPP1, NNT-AS1, CUL5, PLIN5, FAM13A, GOLIM4, SPIDR, LACTB2, HINT2, PLPP3, AK3, CNFN, RAB2B, SAE1, FBXO45, ADCY5, TTLL11, RDH10,
KPNA4, STXBP5L, USF3, RFC4, EIF4G2, ERMP1, POGLUT3, ZNF532, C18orf32, NRBP2, ACAT1, LINC00667, RBBP9, PEG10, TMEM70, HP1BP3, LNPK, HSPBAP1, INPP1, ZBTB48, FAM174A, PHACTR4, CCP110, DMPK, DCAKD,
SYNJ2BP, MAP3K5, EPB41L4A, CDC42EP3, DTX3L, OXCT1, MANEAL, AKAP6, SIK2, C2CD5, TTC14, NUCB1, C11orf71, PRKCH, MAGEF1, REV3L, LOC286190, DRC12, ACVR1, SYNJ1, LPP-AS2, EMC10, SEZ6L2, MED21, PHTF2,
SCARB2, CPLANE1, JAM3, ATP1B1, TIGD7, KANSL3, CACNA1I, BBS9, ODAD1, SYNE2, BSDC1, CEP192, PTPN21, SCPEP1, ZBTB11, DZIP3, PYROXD2, PRCP, C2CD3, COPB2, SEMA4D, PLA2G4C, BEX3, GDAP1, TBL1XR1,
LMBRD2, H2AZ2, NFIA, PXYLP1, FAM13A-AS1, KANSL1, IQCC, CDH24, GOLGA2P5, SLC34A3, AP3M2, PACSIN2, CHD5, COPG1, STARD7, CHRM4, SENP7, RETREG2, ATP6V1A, OSBPL11, XRRA1, ANO8, TRIM45, UCK1, RAB11B,
GPR107, CADPS2, CAMK2N2, TXLNA, LOC399491, KTN1, CBFA2T2, SNAPC3, CNKSR3, SORL1, TOR1B, DBR1, DPYSL3, ACTA2, TRIM68, ADAM11, TMEM150C, PIGT, METTL4, ADAM22, LGMN, TMCC1, ADGRB2, SCRN3, VPS13A,
RFC1, TIMELESS, SGSH, LOC145837, TXNDC16, RNF224, HEG1, PDS5A, RAB3IP, ATXN10, SPTBN4, ACTA1, SIRAL1, PRDX2, TMEM86A, RECQL, RIC1, AMPD3, MTX2, TMEM164, SLC8A2, SLC38A10, ST6GAL1, TNPO2, GSAP,
KIAA0232, ARL13B, MUL1, PLGRKT, TP73, KMT2A, CEP70, NFIC, RMI1, EMC1, RALY, STIM2, RPS6KL1, CCNL1, PALM2AKAP2, RBBP4, SGCE, C20orf96, LOC284837, PHC3, TRIM37, MELTF-AS1, VMA21, KPNA1, TP53INP2,
SHOX2, GNAQ, TXNRD3, MACF1, DLX4, GOLGB1, PCNX4, TMEM151B, RAB7A, C19orf25, ARB2A, RANBP2, FAM120C, PNPLA8, TMEM129, DCAF11, PIAS2, NORAD, NDUFB4, JMJD1C-AS1, PPP1R3E, ZNF148, ZXDC, SEL1L3, FNIP1,
CCDC40, GPD2, CERS6, ZBTB8A, SPAG1, TLE2, PILRB, SOX4, NCBP2, WDR31, MRTFB, PAK2, CHRD, ARHGAP24, DPY19L2P2, LOC100507283, ZSCAN30, C1QL1, SCD5, TCF12, ADGRG2, BAZ2B, SH3GLB2, RSF1, MTMR7,
LINC00294, MTOR, CTBP1-DT, HSD17B14, SPPL2B, FAM168A, TIRAP, FLJ22184, GPR162, CACNA1G, USP37, HMGB3, USP2, EMSY, CYB5R5, DUSP2, DNAJB2, TRAPPC3, SARAF, OPA1, SPAG16, NT5DC3, MFN2, PHF20, APLN,
PIK3R3, CYP51A1, FHL1, BICRA, CACNA1A, ENAH, DNAJB5, USP31, VMAC, TPST1, MAP3K6, BRME1, POMGNT1, RALGAPA2, RPN1, CRHR1, COG1, SELENBP1, LOC100294145, HYLS1, S100PBP, DDHD2, C6orf89, CEP250, MAST1,
NAA40, SAMD11, MGAT5, CMSS1, GATA2, TMED4, COLGALT1, SYNGAP1, SRPRA, TAPT1, GNB1, ATPAF1, ARF2P, MIB1, NEMP1, SLC25A40, SGCB, IKBKB, ATRN, FBXO10, NFRKB, HOOK2, CEP295, GATAD1, IQCN,
B4GALT4, DGCR2, LRCH3, MIRLET7BHG, XXYLT1, SERINC1, RHBDD2, RNF168, PCNP, RIMOC1, EIF4A2, WASF2, STMN1, PKN1, ABHD8, CELF5, PCSK4, ZDHHC13, CLUL1, NR2F1, AHDC1, NAB1, COL9A2, MGAT4A, ACTL6A,
SLC4A9, CALM3, FBF1, PCDHGB6, MAN2A1, KIRREL3, HINFP, PLEKHH2, CHAF1B, FOXN3, PFN2, MFSD6, DONSON, RNF4, IL13RA1, FAM120AOS, MT-CO1, LOC401320, CENPP, COQ10A, PCYT1A, DNMT1, INSRR, TMEM160, TMEM127,
LDLRAD4, SMAD2, ARHGEF19, ENOSF1, SLF1, TERF1, NEAT1, TPD52, AAMDC, MIAT, TCF19, ATP6AP2, RAB11FIP3, CCDC171, PRRC2B, APLP1, LRRC8B, ADGRL1, CES3, TPPP, ZDHHC4, NAA50, NGFR, TTC21B, AVIL,
TCEAL3, BMPR2, MICOS13, DNAJC13, SLC49A4, ZNF397, SEPTIN3, DOC2A, ZBED11, SIAE, MYNN, NDUFB5, ZNF189, SLC4A8, UBR7, RNF213, ANKRD6, SLC35E1, SMAD9, CACNA2D2, C9orf40, KITLG, RNF11, NFATC2IP, RNF13,
PIDD1, CLIC2, PICALM, ZNF559, RBM39, TMEM25, MAP2, VPS35L, SCMH1, ATP6AP1, KLHL27, KANK2, CCDC90B, YY2, TNC, NUMA1, LAMP3, STIM1, LIMA1, RIMKLA, ZNF558, RGS5, DYRK1A, ETS2, PBX3,
DYNC2I2, TMEM175, CARF, FOXJ3, AQP6, WDR19, APMAP, BSX, NINL, JAK2, CAPS2, PCYOX1L, SEC11C, MTMR9, ANKRD65, NIPSNAP3A, LOC220729, GNS, TYMS, GKAP1, KIFC2, PHLDB1, RAB23, SPIN4, PDK3,
MYH7B, LCT, BCL6, EHHADH, HMCES, ST7, C22orf46P, DLG5, FKBP9, PHF13, SLC41A3, SYNGR3, LINC00342, NAPG, TM7SF2, HAS3, SNX10, UBE4A, ERVK13-1, ANKRD12, LIMCH1, PCGF3, CCDC148, CTSV, CLTCL1,
FRMD3, PLIN4, CCHCR1, SRRM5, FAM171B, IDS, TP53INP1, HIKESHI, MAP3K20, SLC71A2, MTCL3, APC, TMEM52, LRP4, UHRF2, TFDP2, SMIM12, INPP5J, DNM1, RERE, RAB30, FAM20A, GNPDA1, IFI30, SLC25A51,
PCED1A, RNF38, CARHSP1, ATG3, LOC283335, ARHGAP35, TNKS, RECK, UBN1, PRKCSH, TFCP2L1, ZC2HC1C, HCN2, CDKN1A, ODAD3, UGP2, SATB1, ZBTB11-AS1, LOC730101, PARP14, RRM1, CD302, ZSWIM5, LOC100293704, PGP,
TOR1AIP1, PTAR1, PPP4R1, LINC00926, ATP6V1B2, STK38L, SPTB, ADD1, MFSD1, SUGP2, CHRNA3, PPFIA3, GCA, ATG4A, SIRT2, MTMR9LP, SON, MED13, FAABTP, TMEM50A, LOC100129550, NEK9, HNRNPUL1, TUBA1A, PDGFC,
PPP1R37, ZSCAN31, ERV3-1, CLU, GJA9, TBCB, B3GAT3, LBH, ARMCX6, ZMAT3, KIAA0825, RPL23AP53, PAK1, HPSE, DLG1, PHF2, PALS1, MIR570HG, MALAT1, SKIL, JMJD8, CEMIP, HAGH, RAB12, GLB1L,
INVS, MRPL34, MTFR1L, RABGAP1, URB1-DT, RAB30-DT, CCNE2, DIP2A, MT-ATP6, H1-10, LOC284600, CIC, C5, ZNF396, UBE2K, PRR5L, C1QTNF3, RALGPS1, SMG1, INIP, ANK2, PAXX, MCF2L2, ASTN2, RTN2,
CEND1, PGAP1, NDUFB1, CYB5A, TMC5, CA11, ZNF490, TMEM230, PAM, HEXD, MUS81, PKP4, ECT2, TINF2, LOC643072, CAMK2B, APBB2, SLC26A11, PRPH, NINJ1, MIR4321, GANAB, ASAP1, DDX5, ZNF428,
SLC25A25, AFG3L2, WDR7, DGAT2, AKR7A2, NXPE3, ST3GAL4, DNASE1L1, SAMD4A, ZDHHC18, MAD2L2, ERCC6L2-AS1, EXOC5, GDPD5, QNG1, SYTL2, SNRNP25, KLHL5, GPD1, SDC3, TRIM44, NDRG4, RUNDC3A, LTB4R, VAPA,
FHAD1, ARHGEF39, MICAL3, TNRC6A, GTPBP3, ECI1, FNDC5, C9orf72, TBC1D23, CROCCP2, TMEM128, ZNF252P, NOTUM, CATSPERG, ARFGEF3, MMUT, TRIM9, CPT1C, CEP19, MED12L, LOC100507412, TOMM70, HCFC2, NDRG2, C5orf24,
EIF2B2, TMX4, GRN, NSF, DNAJC18, BRPF3, ARHGAP33, SV2A, PCM1, LTB4R2, CDC37L1, CBL, GOLGA1, ZNF772, GDAP2, LMAN2L, SIKE1, UBE2W, KLF11, FAM111B, MADD, LOC100287896, TNRC6B, PCDHGB2, RBBP8,
E4F1, PRKACA, CBR3-AS1, ZNF700, MT-ATP8, KLHL42, MEIOC, NPAT, OSGIN2, UNC79, LOC113230, NIPAL3, EPHA10, RAB29, RRAGC, REEP3, HLCS, NEU3, ARHGEF37, EFCAB13, MYO15A, TTLL7, DMXL1, LCORL, HABP4,
CBX1, TOR1A, AKAP9, SEPSECS, MYLK2, VPS13D, CHD6, C1orf198, FAM168B, MYLK, CDK5RAP2, ATPSCKMT, RAB14, RNF14, FNDC3B, BLTP3B, WASF1, GDI1, LYSMD2, FOCAD, WDTC1, WDSUB1, SNRNP200, MAP1B, FAM76B,
MAN1B1, ARHGEF26, NCK1, PIK3CA, SENP1, PIK3R4, ALG9, TOLLIP-DT, CREBBP, NBPF1, ATOH8, BARD1, ZDHHC2, ZNF211, SMAD4, TMEM44-AS1, RALBP1, CUX1, CLDND1, DVL3, GRAMD1B, LOC100505620, MSI2, CLCN6, FSTL1,
NAPA, SLC2A13, GPX4, DAB2IP, ZBTB21, SMARCC2, HCN3, LOC100652972, ATAD3C, PDE8B, DNALI1, NEK11, AP2M1, IFNAR1, VCF1, TESK2, TCEAL1, BMP8A, CPLX1, PCDHB14, VEZF1, DLGAP1-AS1, FN3K, ZNF317, BAZ1B,
SYBU, BRICD5, DCAF17, TFG, TPBG, CYBC1, ARRDC1-AS1, AGO3, GPNMB, CASP2, CARMIL3, LOC692247, MKLN1, SLC7A8, MAPK9, VPS26B, CHM, SLIT1, BSN, C1orf216, SLC6A16, ADNP2, NPTXR, HDAC6, CD164,
MAST2, IL11RA, CCDC191, FGD5-AS1, ID1, HGSNAT, F8, DYNLT2B, RPL17-C18orf32, PIGZ, KANSL1L, GTF2E1, VPS4B, TLCD3B, FBXL16, CELF3, LINC00526, PDZD4, GALT, ZFP30, KLHL2, UNC13B, NRXN2, AKR1A1, SLC17A7,
LOC100507437, SEC61A1, NMRAL1, IFI27L1, SPOCK1, MIR3917, SOS2, FYTTD1, FGF18, PSD, DROSHA, VESTAR, SDF4, EPG5, MFGE8, EPB41L5, LOC100506922, ATP1A3, PPARA, KCNMB3, CRIP2, CHRNB2, FAM184A, LINC02210, ACACB,
COLGALT2, TTC23L, SYP, S1PR5, CAMTA1, TUBA1B, POLR2H, TMEM38A, SLBP, FGFR1OP2, GFOD3P, HLA-C, PLD3, THAP5, ADHFE1, TCF20, CKB, STX17, CLTA, GPR39, B3GNT9, DTX3, SPRING1, APLP2, MARCHF6,
C5orf22, CHMP5, SLC39A3, RNF7, WRAP73, ATP11B, PPP2CB, HIP1, CALCOCO2, CEP78, TRANK1, VWA5A, CRYGS, ZNF791, TAF9B, CHADL, GLIPR2, SCAND1, CCDC24, SLC37A4, DNAJC19, MYBL1, STK36, CCDC74A, B3GNT5,
DZANK1, COCH, CMAS, PLS3, UQCR11, MYL12A, MAPT, ZFHX2, UBE2H, SS18, MDP1, SLC37A3, GLS, HMGCL, DLGAP3, LTBP4, PSMD2, ABCA3, NDC80, ZNF484, LYPD1, MIR3936HG, NT5M, SYT11, ATRX,
SNX4, ASRGL1, CROCCP3, FGFR1, NRDC, TMEM218, MANBA, ELAPOR1, SDCBP, BCO2, TIGD3, PABIR2, PCDHGA4, SELENOW, CIRBP, ZNF337, CTIF, ZNF780B, ZNF254, TMEM106C, DCUN1D1, LRRC75B, ZBTB44, CDC25B, NCOA2,
IER3IP1, TRAK2, STAC3, PCDHGA5, FZD1, ZNF844, NDFIP1, ITGA2B, HACD2, RPL23AP64, ERMAP, UBXN7, THOC1, TIAM1, TMX1, CDK19, RSRP1, CEP85, TMEM121B, FZD6, CCDC107, PCDHGA1, WSB2, BPGM, ASAP3,
MTMR12, AEBP2, TMEM219, ZNF45, RIPOR3, EBLN3P, NRSN2-AS1, ATL1, CC2D1A, SDHAP2, PCDHGB3, PNKP, PCDHGA6, H1-2, LOC642852, AKAP5, PCDHGC4, EOLA1-DT, DSN1, KBTBD3

Low expression (387):
CRYZ, WDR43, SNRPA1, VDAC2, AFG2B, RPL3, TFB2M, SRP72, CLPX, SNORD68, RPS27, RPL23A, RPL4, CWC25, AHCTF1, HSP90AB3P, BTF3, RPL10A, EIF3L, NOA1, RPSA, POLR1C, SLC1A5, PSMA5, DRG1,
SNORD139, OXR1, PIAS1, UTP3, TOMM20, NAF1, PSME4, PA2G4P4, RPL5, ANKS6, RAMAC, RPL19, MIEF1, RABGGTB, USP3-AS1, HIC2, DDX28, PPP4R3B, RTCB, OGFOD1, RPS23, RPUSD2, DDX20, RPL14, RPL18A,
VPS25, USP3, HEATR1, EDC3, TRIM11, SHMT2, EPB41L4A-AS1, DNTTIP2, RPL13, XPO4, LSM6, RPL23, RPS27A, ZBED4, DDX52, PDCD7, ZRANB2-AS1, BBX, LINC03124, SNORA24, EIF3D, EEF1A1, SLC38A9, FIP1L1, NDUFAF2,
RPS7, CRYBG3, RPL13A, EIF3J, NOP16, RIOX2, NLE1, RPAP1, PLRG1, RPL13AP5, SNORA62, ZNHIT6, HMGA1, UTP6, PELO, NUP210L, SLC39A10, RPS12, RPLP0, TGIF2, RAD51, EIF4B, NSA2, GAB1, EIF4E2,
EXOSC1, PABPC3, BPNT1, DPH5, SNHG8, MTREX, RPS14, PPP3CB, WBP11, PES1, LEO1, SNRNP35, SNHG4, ALX3, PBRM1, DNAJC7, RPS3A, NUDT13, IMP3, UTP15, FBXO22-AS1, FBXO22, GTF2B, GEMIN4, RBM34, TBCC,
CDK7, RPL21, SUPT3H, NOB1, AVEN, AARSD1, IPO11, MRPL45, EEF1B2, NUTF2, ATG7, RPLP1, SNORD81, RASAL2-AS1, RIOK2, BMS1, RRP12, DIMT1, GTF3C2-AS1, RTL10, NUDT4, SERBP1, BYSL, NAA15, GNG5,
RPL12, SCFD2, PIPSL, ADSS2, POLR2F, NRBF2, RPL28, RPS24, EIF4ENIF1, TRA2A, LSM11, ZNF143, EXOSC7, TSEN2, LINS1, THEM4, RPL26, NOC4L, RPS18, COX18, CFAP73, DIS3L2, DUS2, TOMM22, ABCE1,
THG1L, KARS1, ZNF581, DDX21, EIF2A, RPS8, CRPPA, AATF, LOC100127974, SLC25A26, BAHD1, MYCBP, RNF113A, SNORD47, RANBP10, UTP25, BORCS6, RPL27, PRMT2IP, XRCC4, NOL10, RPUSD3, DUSP7, USP10, GDI2,
GALNT12, JAGN1, KATNBL1P6, BRD1, RPL27A, EMC6, FBXO7, EIF5A, TMPPE, SNORA7A, ABRAXAS2, DUSP12, MRPS18A, HPS6, BLM, TXN2, SDAD1, RPAP2, SPDYA, MMS19, RPS26, SNHG16, GNL3, MRPL46, USP50,
TMEM208, CSNK2A2, SNORA3A, PARG, POLR3A, SLC7A5, NDUFAF7, PCBP1, CWC27, ATL2, LOC648771, TXNL4B, FH, LCTL, SCO2, GLUD1, NUP88, RPL34, MORF4L1, DNAJA2, ASB7, GAR1, RPL39, PGAM1, FBXL14,
MT-TT, FRMD6-AS1, RSL24D1, BLOC1S4, AKAP7, GAS5, GABPB1, BTNL9, CDC25A, DNAJC17, DDX50, BTRC, IFT20, C6orf120, NIP7, PDSS1, MIR3614, TWNK, MIR1244-1, SLC2A5, EMC4, TRIM6-TRIM34, LRRC23, SMNDC1, GGA1,
GRSF1, RPL32, NOL12, NDUFAF1, PPCDC, UBE2L3, TPT1, ABRAXAS1, HNF1A, MAP2K5, IFT54, EIF3A, LOC654841, DPCD, SPAG5-AS1, CHTF8, GNB1L, GTPBP4, TAMM41, PIM3, NACA2, THADA, IDI2, ZCCHC9, SNORD49A,
QTMAN, DYNC2I1, ADO, MIR4723, GAPDH, ARPIN-AP3S2, CTRL, TAF4B, SNORD36A, SCLT1, TMA16, GORAB, SPAG7, RRS1, SNORD18A, COA3, MSH3, COX10, CCDC73, TXNRD2, IER2, CAPZA1, VPS33B, MIR671, RPS16,
CNTD1, SNORD83B, LOC100507564, SNORD16, CCDC174, ZBTB9, UPF2, RPL6, TRIP4, PSKH1, TRIM34, SNORD80, OXSM, AMD1, MRM3, SNORD60, NUDT2, CSK, RPS2, ALDH18A1, IMPDH2, GPATCH4, UTP14A, CDYL, GATB,
SRBD1, RPS4X, PIK3R1, PHF23, MRPL35, LOC642361, SH3BP5L, MOCS3, DDX19A, ZDHHC16, CWF19L1, CTU2, HNRNPA1, CDC123, DPH6, MPHOSPH10, PSME3, SEC11A, MSL1, GJA9-MYCBP, GEMIN6, ABCF2, MIR3654, STK24, ZFTA,
MRPS10, SMARCB1, DIAPH2, KCMF1, RPL29, ATF4, SREK1IP1, GFOD2, METAP1, SUPV3L1, C1D
